ATF4 (activating transcription factor 4)
Homo sapiens, TFLink, small-scale evidence

Targets (41):
- VEGFA (vascular endothelial growth factor A): chromatin immunoprecipitation assay, inferred by curator [GTRD, ReMap, TRRUST]; PMID 29126285, 22915762, 18829529, 15788408, 23908598, 18451308 and 2 more
- SIRT1 (sirtuin 1): chromatin immunoprecipitation assay, inferred by curator [GTRD, TRRUST]; PMID 21801305, 22363646, 29087512, 27924024
- HPGD (15-hydroxyprostaglandin dehydrogenase): inferred by curator [TRED]; PMID 17202159
- APOE (apolipoprotein E): inferred by curator [TRRUST]; PMID 29087512, 22028770
- CA9 (carbonic anhydrase 9): inferred by curator [TRRUST]; PMID 29087512, 19564335
- HRK (harakiri, BCL2 interacting protein): chromatin immunoprecipitation assay, inferred by curator [GTRD, TRRUST]; PMID 27924024, 29087512, 23090478
- ATF3 (activating transcription factor 3): chromatin immunoprecipitation assay, inferred by curator [FANTOM4_via_DoRothEA, GTRD, ReMap, TRRUST]; PMID 29126285, 16246168, 20211142, 21801305, 16989641, 22819556 and 2 more
- IL6 (interleukin 6): inferred by curator [TRRUST]; PMID 16931790, 29087512
- DDR2 (discoidin domain receptor tyrosine kinase 2): chromatin immunoprecipitation assay, inferred by curator [GTRD, ReMap, TRRUST]; PMID 29087512, 29126285, 27924024, 20564243
- CEBPB (CCAAT enhancer binding protein beta): chromatin immunoprecipitation assay, inferred by curator [HTRI, ReMap, TRRUST]; PMID 16026328, 29087512, 29126285, 22900683
- DISC1 (DISC1 scaffold protein): inferred by curator [TRED, TRRUST]; PMID 17202159, 29087512, 12812986
- CCL2 (C-C motif chemokine ligand 2): inferred by curator [TRRUST]; PMID 16931790, 29087512
- CXCR5 (C-X-C motif chemokine receptor 5): inferred by curator [TRED]; PMID 17202159
- CGA (glycoprotein hormones, alpha polypeptide): inferred by curator [TRED]; PMID 17202159
- SIRT2 (sirtuin 2): chromatin immunoprecipitation assay, inferred by curator [GTRD, TRRUST]; PMID 21801305, 29087512, 27924024
- IGFBP1 (insulin like growth factor binding protein 1): inferred by curator [TRRUST]; PMID 16687408, 29087512
- VIP (vasoactive intestinal peptide): inferred by curator [TRED]; PMID 17202159
- PPP1R15A (protein phosphatase 1 regulatory subunit 15A): inferred by curator [TRED]; PMID 17202159
- DDIT4 (DNA damage inducible transcript 4): chromatin immunoprecipitation assay, inferred by curator [GTRD, ReMap, TRRUST]; PMID 29126285, 19059405, 19439225, 27924024, 29087512
- IRF7 (interferon regulatory factor 7): inferred by curator [TRRUST]; PMID 29087512, 21148039
- STAT3 (signal transducer and activator of transcription 3): chromatin immunoprecipitation assay, inferred by curator [GTRD, IntAct_via_DoRothEA]; PMID 25096061, 27924024, 24234451
- MAP1LC3B (microtubule associated protein 1 light chain 3 beta): inferred by curator [TRRUST]; PMID 29087512, 20514020, 20038797
- FGF19 (fibroblast growth factor 19): inferred by curator [TRRUST]; PMID 23205607, 29087512
- PTGS2 (prostaglandin-endoperoxide synthase 2): chromatin immunoprecipitation assay, inferred by curator [GTRD, HTRI, TRED, TRRUST]; PMID 12057991, 27924024, 21244365, 17202159, 29087512, 22900683
- CHAC1 (ChaC glutathione specific gamma-glutamylcyclotransferase 1): chromatin immunoprecipitation assay, inferred by curator [GTRD, ReMap, TRRUST]; PMID 27924024, 29087512, 29126285, 21737788
- SIGMAR1 (sigma receptor chaperone 1): inferred by curator [TRRUST]; PMID 22079628, 29087512
- CXCL8 (C-X-C motif chemokine ligand 8): chromatin immunoprecipitation assay, inferred by curator [GTRD, KEGG_via_DoRothEA, TRRUST]; PMID 16931790, 29087512, 27924024, 27899662
- ASNS (asparagine synthetase (glutamine-hydrolyzing)): chromatin immunoprecipitation assay, electrophoretic mobility shift assay, inferred by curator [GTRD, HTRI, ReMap, TRED, TRRUST]; PMID 22900683, 29126285, 18840095, 11960987, 17276738, 16164412 and 5 more
- F7 (coagulation factor VII): chromatin immunoprecipitation assay, inferred by curator [GTRD, ReMap, TRRUST]; PMID 22848420, 29087512, 29126285, 27924024
- S100P (S100 calcium binding protein P): chromatin immunoprecipitation assay, inferred by curator [GTRD, ReMap, TRRUST]; PMID 27924024, 29087512, 29126285, 19073601
- NDC80 (NDC80 kinetochore complex component): chromatin immunoprecipitation assay, inferred by curator [GTRD, TRRUST]; PMID 29087512, 27924024, 17822787
- BGLAP (bone gamma-carboxyglutamate protein): inferred by curator [TRRUST]; PMID 29087512, 21866569
- FGF21 (fibroblast growth factor 21): chromatin immunoprecipitation assay, inferred by curator [GTRD, ReMap, TRRUST]; PMID 27924024, 29087512, 29126285, 22233381
- TNFRSF10B (TNF receptor superfamily member 10b): chromatin immunoprecipitation assay, inferred by curator [GTRD, ReMap, TRRUST]; PMID 21044953, 29087512, 29126285, 27924024
- ATG5 (autophagy related 5): inferred by curator [TRRUST]; PMID 29087512, 20038797
- NUPR1 (nuclear protein 1, transcriptional regulator): chromatin immunoprecipitation assay, inferred by curator [GTRD, ReMap, TRRUST]; PMID 19946894, 29087512, 29126285, 27924024
- DDIT3 (DNA damage inducible transcript 3): chromatin immunoprecipitation assay, inferred by curator [GTRD, KEGG_via_DoRothEA, TRRUST]; PMID 21044953, 17455323, 27899662, 17276738, 16246168, 21966512 and 4 more
- PLAU (plasminogen activator, urokinase): inferred by curator [TRRUST]; PMID 29087512, 18829529
- TRIB3 (tribbles pseudokinase 3): chromatin immunoprecipitation assay, inferred by curator [GTRD, ReMap, TRRUST]; PMID 29126285, 20592469, 27924024, 21220698, 15775988, 29087512
- MCL1 (MCL1 apoptosis regulator, BCL2 family member): inferred by curator [KEGG_via_DoRothEA, TRRUST]; PMID 29087512, 22128141, 27899662
- HSPA5 (heat shock protein family A (Hsp70) member 5): inferred by curator [TRRUST]; PMID 29087512, 16205636
